# maintenance of ER location (GO:0051685)

Organism: Homo sapiens
Source: miEAA, GO Annotations indirect mature

microRNAs (23):
hsa-miR-1277-5p, hsa-miR-25-3p, hsa-miR-32-5p, hsa-miR-331-3p, hsa-miR-338-5p, hsa-miR-363-3p, hsa-miR-367-3p, hsa-miR-374c-5p, hsa-miR-4282, hsa-miR-4731-3p, hsa-miR-4801, hsa-miR-518a-5p, hsa-miR-527, hsa-miR-548aj-5p, hsa-miR-548aw, hsa-miR-548f-5p, hsa-miR-548g-5p, hsa-miR-548x-5p, hsa-miR-590-3p, hsa-miR-655-3p, hsa-miR-7153-3p, hsa-miR-92a-3p, hsa-miR-92b-3p
